# PMC3781103-pone.0074993.s010.xlsx-d 468- RNA-seq DOWN-Unnamed 4

Organism: Homo sapiens
Source: Enrichr library Rummagene signatures
Set type: gene sets mined from supplementary tables of open-access papers
Resource: https://rummagene.com/

Labelled down (10):
AZIN1, DGKD, DKK1, DUSP6, ERBB2, ETS1, IER3, NFE2L3, PPM1H, TMEM45B

Study: PMC3781103
